Curated Gene Ontology annotations of one organism
Evidence codes: IDA direct assay

negative regulation of chemokine activity (biological process, GO:1900137)
- A0A0C9S461 (Evasin P1243): involved in, IDA PMID:29679010

chemokine binding (molecular function, GO:0019956)
- A0A0C9S461: enables, IDA PMID:29679010

Organism: Amblyomma americanum
